# Neural cells, Olfactory epithelia

Organism: Mus musculus
Source: singleCellBase
Tissue: Olfactory epithelia

Markers, PMID 30482691 (2):
- Gnal (guanine nucleotide binding protein, alpha stimulating, olfactory type)
- Omp (olfactory marker protein)

Markers, PMID 30482691 (1):
Gap43

Subtypes: Mature olfactory sensory neuron (mosn); Immature olfactory sensory neuron (iosn)
Papers: A Population of Navigator Neurons Is Essential for Olfactory Map Formation during the Critical Period
